Organism: Caenorhabditis elegans
Source: Gene Ontology annotations
Aspect: biological process
Evidence codes: IBA biological aspect of ancestor; IEA electronic annotation

Genes annotated directly (3):
- haao-1 (3-hydroxyanthranilate 3,4-dioxygenase): involved in, IBA; IEA
- kmo-1 (Kynurenine 3-monooxygenase): involved in, IEA
- kynu-1 (Kynureninase): involved in, IEA

GO term: quinolinate biosynthetic process
The chemical reactions and pathways resulting in the formation of quinolinate, the anion of quinolinic acid, also known as 2,3-pyridinedicarboxylic acid.
Identifier: GO:0019805
Synonyms: quinolinate anabolism; quinolinate biosynthesis; quinolinate formation; quinolinate synthesis
Parent terms: is a dicarboxylic acid biosynthetic process; is a quinolinate metabolic process; is a pyridine-containing compound biosynthetic process
